fumonisin b1 CTD 00002395
Homo sapiens, Enrichr library DSigDB

Set type: genes related to a drug: targets, kinase assay hits, perturbation signatures and literature links
Resource: http://tanlab.ucdenver.edu/DSigDB/DSigDBv1.0/

Genes (15):
MUC5AC, SERPINE1, FAS, MDM2, POLH, MUC5B, AGT, DNMT1, MBD2, KDM5C, DNMT3A, UGCG, DNMT3B, KDM5B, POLK
